ZNF681 (zinc finger protein 681)
Homo sapiens, ChEA3 tissue library, liver

Content: genes co-expressed with the factor in samples of this tissue

Co-expressed genes (300):
ZNF430, ZNF738, ZNF43, ZNF431, ZNF724, ZNF737, PCDHA9, PHIP, FZD3, RAB38, ZNF85, ZNF81, ZNF714, ZNF90, ZNF184, CENPL, WDR17, ZNF549, CYP27C1, ZNF620, DNMT3A, ZNF92, EIF3EP2, ZNF544, ZNF426,
MTCO1P25, ZNF347, BNIP3P37, ZNF570, C3orf70, EIF4E, ZNF100, ZNF626, IMPG2, MTBP, PCDH11X, ZNF793, ANKRD36C, ZNF8, PNLIPRP1, CRLF3, KBTBD12, ZNF101, RP11-75L1.2, OLA1P2, ZNF382, ZNF551, CENPCP1, TVP23C, HMGB1P39,
ZNF93, RFX3, TCF23, SLC4A8, RP11-529J17.3, RP11-648O15.1, TPMTP2, EFCAB6, PRSS40A, CCNL2P1, RP11-586D19.1, ZNF283, RP11-255H23.2, ZNF486, RPS6KA5, ZNF708, BNIP3P17, RBM22P2, AC006042.8, KBTBD2, ZNF850, RPL35AP31, ZNF557, CIB3, HMGB1P3,
PCDHA12, TRIM13, ZNF250, CTD-2521M24.4, LSM8, PDE6B, ZNF136, GMCL1P2, RP11-157G21.2, INPP4B, ZNF730, AC013262.1, AC010287.1, ZNF669, AGGF1P1, VENTXP4, ZNF677, ZNF157, DMC1, PRR23C, SHCBP1L, ALMS1, RP11-318A15.7, PCLO, SLC60A2,
AQR, TMTC3, FHL3, CCDC171, MTND4P12, RP11-38C17.1, TET2, REST, AGGF1P2, TMEM267, POLR2G, TET1, RNF222, MTCYBP16, ESCO1, RP11-2I17.1, PRR19, SLC9C1, RP11-390M11.1, GPM6A, RP11-144G6.13, BTBD7P1, PPP1R12A, CCSER1, ATAD5,
LDAH, DDX25, ZNF215, FAM120B, RPL5P11, MTND4LP5, TRIM59, MTF2, ZNF506, BTF3P15, ZNF302, RP11-809N15.3, MYL10, GUSBP3, HNRNPCP6, CDC73, ASB10, GSTCD, UBE3D, TAS2R40, UBE2D1, CEP135, SANBR, APOOL, ALKAL1,
ZNF28, WBP2NL, MTND2P6, ZNF611, CTD-2182N23.1, IGHEP2, ZNF726, LCMT2, AC073065.3, SENP7, DRAXIN, PLEKHA3, RP11-170N16.2, INIP, CEP19, IZUMO2, QRSL1, SMAD2, MTND2P8, TSEN15P2, ADAM3A, RP11-1134I14.6, ZNF91, ZNF606, SLC9A4,
RBFOX3, TMEM69, MRPS17P1, KLC3, RPS6P20, DDX52, BTF3P8, SGSM1, ZFP82, CEP350, RPL12P1, TYR, SRGAP3, AAGAB, ZNF492, SKA1, DCAF16, RP11-90H3.1, TNIK, CMB9-22P13.1, ASB18, GPATCH1, TRAV38-2DV8, RBM12, ZNF713,
ACYP1, TERB1, CTD-3107M8.2, BLOC1S5, ZNF660, HAUS3, ZNF711, CYP4F8, ZNF468, SLC52A1, PSPN, NXT2, TAF1L, SPTLC2, SPAST, CTA-351J1.1, STARD3NL, TNRC18P2, ARFGEF1, RPS2P24, SP4, TTC21A, PPIAP33, FANCD2, NDUFAF4P1,
AL354828.1, TTC39A, HMGB1P8, CLLU1-AS1, ZNF766, ARPC3, HSPE1P10, RPS3AP43, PDZD7, TRAV29DV5, ZNF273, RP11-570L14.1, SLC39A10, FCGR1CP, FUT8, FAM135A, ZNF14, ARL5C, LRBA, CACNG8, SLC36A2, ANKRD27, ZNF280C, AMZ2P1, ZNF440,
RASEF, KCNA7, AFG2A, VRK1, RP11-229P13.2, TBL1XR1, RP11-169L17.3, UGT8, SPATA4, XXBAC-BCX105G6.12, XXBAC-BPG541D20.6, B3GLCT, ZNF124, LIN52, ATP1A4, ZNF260, SLCO5A1, MEIKIN, ZNF843, CCDC27, ZBTB8A, NACA4P, PLA2G2C, PLN, ATG16L1,
ZNF253, DAAM1, WDSUB1, ZNF480, FTLP10, TRAV13-2, INTS9, NANOG, AVL9, RP11-345J4.1, ZBED6, LRRC57, CFAP97D1, OR7D2, GAB1, RCN2, HRH4, RP11-57G10.1, ZSCAN12, ZNF320, RPS20P22, ZNF518B, ZNF701, CLCN1, NUDT17
